Gene set: Naive B cell - Blood
Species: Homo sapiens
Database: Enrichr library HuBMAP ASCTplusB augmented 2022
Set type: marker genes of a cell type
Resource: https://hubmapconsortium.github.io/ccf-asct-reporter/

Genes (101):
- CD79A (CD79a molecule)
- IGHV3-33 (immunoglobulin heavy variable 3-33)
- CPNE5 (copine 5)
- IGHV3-23 (immunoglobulin heavy variable 3-23)
- IGLV3-21 (immunoglobulin lambda variable 3-21)
- IGLV1-44 (immunoglobulin lambda variable 1-44)
- NIBAN3 (niban apoptosis regulator 3)
- MS4A1 (membrane spanning 4-domains A1)
- IGHV4-34 (immunoglobulin heavy variable 4-34)
- ADGRG5 (adhesion G protein-coupled receptor G5)
- IGHV3-48 (immunoglobulin heavy variable 3-48)
- IGHV1-46 (immunoglobulin heavy variable 1-46)
- IGHV5-51 (immunoglobulin heavy variable 5-51)
- CLEC17A (C-type lectin domain containing 17A)
- BANK1 (B cell scaffold protein with ankyrin repeats 1)
- IGHV3-30 (immunoglobulin heavy variable 3-30)
- LILRB1 (leukocyte immunoglobulin like receptor B1)
- IGLL5 (immunoglobulin lambda like polypeptide 5)
- JCHAIN (joining chain of multimeric IgA and IgM)
- IGHV1-18 (immunoglobulin heavy variable 1-18)
- IGLV3-25 (immunoglobulin lambda variable 3-25)
- IGLC2 (immunoglobulin lambda constant 2)
- IGHV3-74 (immunoglobulin heavy variable 3-74)
- IGHV3-7 (immunoglobulin heavy variable 3-7)
- SPIB (Spi-B transcription factor)
- IGLV3-1 (immunoglobulin lambda variable 3-1)
- IGLV1-51 (immunoglobulin lambda variable 1-51)
- LARGE2 (LARGE xylosyl- and glucuronyltransferase 2)
- POU2AF1 (POU class 2 homeobox associating factor 1)
- IGKV1-27 (immunoglobulin kappa variable 1-27)
- FCER2 (Fc epsilon receptor II)
- FCRL3 (Fc receptor like 3)
- TNFRSF13B (TNF receptor superfamily member 13B)
- IGHD (immunoglobulin heavy constant delta)
- FCRL1 (Fc receptor like 1)
- PAX5 (paired box 5)
- IGHG1 (immunoglobulin heavy constant gamma 1 (G1m marker))
- IGKV3-20 (immunoglobulin kappa variable 3-20)
- IRF5 (interferon regulatory factor 5)
- HVCN1 (hydrogen voltage gated channel 1)
- IGLV6-57 (immunoglobulin lambda variable 6-57)
- IGHA2 (immunoglobulin heavy constant alpha 2 (A2m marker))
- IGHV2-5 (immunoglobulin heavy variable 2-5)
- CD22 (CD22 molecule)
- IGLV2-8 (immunoglobulin lambda variable 2-8)
- IGLC3 (immunoglobulin lambda constant 3 (Kern-Oz+ marker))
- HLA-DOB (major histocompatibility complex, class II, DO beta)
- VPREB3 (V-set pre-B cell surrogate light chain 3)
- IGKV3-15 (immunoglobulin kappa variable 3-15)
- IGHV3-21 (immunoglobulin heavy variable 3-21)
- IGHA1 (immunoglobulin heavy constant alpha 1)
- BLNK (B cell linker)
- CD68 (CD68 molecule)
- CD72 (CD72 molecule)
- IGHV4-39 (immunoglobulin heavy variable 4-39)
- SLC7A7 (solute carrier family 7 member 7)
- IGLV2-11 (immunoglobulin lambda variable 2-11)
- TCL1A (TCL1 family AKT coactivator A)
- PNOC (prepronociceptin)
- IGHV3-49 (immunoglobulin heavy variable 3-49)
- P2RX5 (purinergic receptor P2X 5)
- IGLV4-69 (immunoglobulin lambda variable 4-69)
- KLHL14 (kelch like family member 14)
- IGKV1-5 (immunoglobulin kappa variable 1-5)
- IGKV1-16 (immunoglobulin kappa variable 1-16)
- IGLV3-19 (immunoglobulin lambda variable 3-19)
- FCRL2 (Fc receptor like 2)
- IGHV1-69-2 (immunoglobulin heavy variable 1-69-2)
- IGHG3 (immunoglobulin heavy constant gamma 3 (G3m marker))
- CR2 (complement C3d receptor 2)
- IGKV4-1 (immunoglobulin kappa variable 4-1)
- IGHV3-11 (immunoglobulin heavy variable 3-11)
- TNFRSF13C (TNF receptor superfamily member 13C)
- IGLV2-23 (immunoglobulin lambda variable 2-23)
- DTX1 (deltex E3 ubiquitin ligase 1)
- CD40 (CD40 molecule)
- IGLC1 (immunoglobulin lambda constant 1)
- TLR10 (toll like receptor 10)
- IGKC (immunoglobulin kappa constant)
- IGHV4-59 (immunoglobulin heavy variable 4-59)
- GNG7 (G protein subunit gamma 7)
- IGHV1-2 (immunoglobulin heavy variable 1-2)
- IGKV2-30 (immunoglobulin kappa variable 2-30)
- IGHG2 (immunoglobulin heavy constant gamma 2 (G2m marker))
- IGLV2-14 (immunoglobulin lambda variable 2-14)
- IGKV1-9 (immunoglobulin kappa variable 1-9)
- IGLV7-46 (immunoglobulin lambda variable 7-46)
- IGKV3-11 (immunoglobulin kappa variable 3-11)
- CD19 (CD19 molecule)
- IGLV1-47 (immunoglobulin lambda variable 1-47)
- CD79B (CD79b molecule)
- IGLV1-40 (immunoglobulin lambda variable 1-40)
- FCRLA (Fc receptor like A)
- IGKV1-12 (immunoglobulin kappa variable 1-12)
- BLK (BLK proto-oncogene, Src family tyrosine kinase)
- FGD2 (FYVE, RhoGEF and PH domain containing 2)
- LCN10 (lipocalin 10)
- IGHV3-15 (immunoglobulin heavy variable 3-15)
- IGHM (immunoglobulin heavy constant mu)
- IGKV1D-39 (immunoglobulin kappa variable 1D-39)
- IGKV2-24 (immunoglobulin kappa variable 2-24)
